Organism: Mus musculus
Source: miEAA, GO Annotations indirect mature

microRNAs (14):
- mmu-miR-129-5p
- mmu-miR-30a-5p
- mmu-miR-30c-5p
- mmu-miR-328-3p
- mmu-miR-466d-5p
- mmu-miR-466h-5p
- mmu-miR-466i-5p
- mmu-miR-466j
- mmu-miR-466k
- mmu-miR-466l-5p
- mmu-miR-466m-5p
- mmu-miR-466n-5p
- mmu-miR-669m-5p
- mmu-miR-686

microRNA set: ligase activity (GO:0016874)
